Organism: Homo sapiens
Source: miEAA, GO Annotations indirect mature

microRNAs (241):
hsa-miR-98-5p hsa-miR-767-5p hsa-miR-548aw hsa-miR-455-3p hsa-miR-130a-3p hsa-miR-4509 hsa-miR-661 hsa-miR-6512-3p hsa-let-7e-5p hsa-miR-32-5p hsa-miR-6893-5p hsa-miR-3614-5p hsa-miR-940 hsa-miR-4799-5p hsa-miR-3140-5p hsa-miR-7703 hsa-miR-301a-3p hsa-miR-4786-3p hsa-miR-574-5p hsa-miR-4530 hsa-miR-125b-5p hsa-miR-4674 hsa-miR-4695-5p hsa-miR-4671-3p hsa-miR-548q
hsa-miR-7847-3p hsa-miR-377-5p hsa-miR-500a-3p hsa-miR-548l hsa-miR-5700 hsa-miR-548aj-5p hsa-miR-6830-5p hsa-miR-194-3p hsa-miR-6807-5p hsa-miR-378a-5p hsa-miR-658 hsa-miR-9-5p hsa-miR-6516-5p hsa-miR-454-3p hsa-miR-373-5p hsa-let-7b-5p hsa-miR-92b-3p hsa-miR-30c-5p hsa-miR-6761-5p hsa-miR-25-3p hsa-miR-372-5p hsa-miR-548ag hsa-miR-3160-3p hsa-miR-16-5p hsa-miR-548ap-5p
hsa-miR-548ae-5p hsa-miR-4487 hsa-miR-4999-3p hsa-miR-548ab hsa-miR-657 hsa-miR-193b-3p hsa-miR-221-3p hsa-miR-19b-3p hsa-miR-6500-3p hsa-miR-17-3p hsa-miR-93-5p hsa-miR-8054 hsa-miR-93-3p hsa-miR-4257 hsa-miR-6867-5p hsa-miR-8082 hsa-miR-301b-3p hsa-miR-548f-5p hsa-miR-6781-5p hsa-miR-4726-5p hsa-miR-3155b hsa-miR-6851-5p hsa-miR-548d-5p hsa-miR-1285-3p hsa-miR-6852-5p
hsa-miR-548as-5p hsa-miR-6499-3p hsa-miR-1910-3p hsa-miR-548ad-5p hsa-miR-612 hsa-miR-558 hsa-miR-939-3p hsa-miR-3612 hsa-miR-4709-3p hsa-miR-10a-5p hsa-miR-107 hsa-miR-616-3p hsa-miR-215-5p hsa-miR-4452 hsa-miR-1227-3p hsa-miR-665 hsa-miR-506-5p hsa-miR-3152-5p hsa-miR-4295 hsa-miR-222-3p hsa-miR-5193 hsa-miR-6836-3p hsa-miR-4714-3p hsa-miR-502-5p hsa-miR-6729-5p
hsa-miR-3689d hsa-miR-1468-3p hsa-miR-378g hsa-miR-6840-3p hsa-miR-577 hsa-miR-651-5p hsa-miR-342-3p hsa-miR-548ar-5p hsa-miR-3666 hsa-miR-561-5p hsa-miR-192-5p hsa-miR-548av-5p hsa-miR-6890-3p hsa-miR-2681-5p hsa-miR-215-3p hsa-miR-769-5p hsa-miR-548i hsa-miR-4486 hsa-miR-484 hsa-miR-548am-5p hsa-miR-18a-3p hsa-miR-197-3p hsa-miR-2467-3p hsa-miR-671-5p hsa-miR-4266
hsa-miR-371a-5p hsa-miR-34a-5p hsa-miR-6511a-5p hsa-miR-367-3p hsa-miR-330-5p hsa-miR-548k hsa-miR-20a-5p hsa-miR-615-3p hsa-miR-4768-3p hsa-miR-548c-5p hsa-miR-6808-5p hsa-miR-30d-5p hsa-miR-302f hsa-miR-4282 hsa-miR-6742-3p hsa-miR-6760-3p hsa-miR-130b-3p hsa-miR-548h-5p hsa-miR-1247-3p hsa-miR-649 hsa-miR-125a-3p hsa-miR-425-5p hsa-miR-1343-3p hsa-miR-4640-5p hsa-miR-26b-5p
hsa-miR-3134 hsa-miR-519d-3p hsa-miR-559 hsa-miR-122-3p hsa-miR-30a-5p hsa-miR-4497 hsa-miR-548ak hsa-miR-6722-5p hsa-miR-548ay-5p hsa-miR-186-5p hsa-miR-5693 hsa-miR-20b-5p hsa-miR-1827 hsa-miR-203a-5p hsa-miR-4744 hsa-miR-1915-5p hsa-miR-4437 hsa-miR-139-3p hsa-let-7a-5p hsa-miR-508-5p hsa-miR-572 hsa-miR-3665 hsa-miR-376a-5p hsa-miR-4793-3p hsa-miR-4534
hsa-miR-4324 hsa-miR-548b-5p hsa-miR-4649-3p hsa-miR-25-5p hsa-miR-766-3p hsa-miR-376c-3p hsa-miR-6877-5p hsa-miR-34b-3p hsa-miR-6783-3p hsa-miR-338-3p hsa-miR-548aq-5p hsa-miR-103a-3p hsa-miR-4263 hsa-miR-3155a hsa-miR-4455 hsa-miR-4252 hsa-miR-27a-3p hsa-miR-1292-3p hsa-miR-4779 hsa-miR-6841-3p hsa-miR-15b-5p hsa-miR-371b-5p hsa-miR-873-5p hsa-miR-17-5p hsa-miR-4649-5p
hsa-miR-30b-5p hsa-miR-106b-5p hsa-miR-320a-3p hsa-miR-4772-5p hsa-miR-92a-3p hsa-miR-6860 hsa-miR-548g-5p hsa-miR-6508-3p hsa-miR-650 hsa-miR-19a-3p hsa-miR-548y hsa-miR-124-3p hsa-miR-6086 hsa-miR-1200 hsa-miR-4680-3p hsa-miR-1304-3p hsa-miR-548w hsa-miR-132-3p hsa-miR-6880-5p hsa-miR-6134 hsa-miR-6720-5p hsa-miR-30e-5p hsa-miR-5189-5p hsa-miR-363-3p hsa-miR-548x-5p
hsa-miR-212-3p hsa-miR-616-5p hsa-miR-3187-5p hsa-miR-548au-5p hsa-miR-548j-5p hsa-miR-324-5p hsa-miR-2276-3p hsa-miR-548bb-5p hsa-miR-877-5p hsa-miR-548a-5p hsa-miR-576-5p hsa-miR-548o-5p hsa-miR-3713 hsa-miR-660-3p hsa-miR-10b-5p hsa-miR-744-5p

microRNA set: purine nucleotide biosynthetic process (GO:0006164)
